# Cystitis

Organism: Homo sapiens
Source: DisGeNET, all sources
Class: Disease or Syndrome

Score 0.3 or more (4):
NGF, RELA, IL11, POMC

Score 0.1 to 0.3 (25):
- PTGS2 (prostaglandin-endoperoxide synthase 2)
- IL1B (interleukin 1 beta)
- TNF (tumor necrosis factor)
- ADCYAP1 (adenylate cyclase activating polypeptide 1)
- BDNF (brain derived neurotrophic factor)
- CAT (catalase)
- IL4 (interleukin 4)
- KDR (kinase insert domain receptor)
- TACR1 (tachykinin receptor 1)
- ADCYAP1R1 (ADCYAP receptor type I)
- CSF3 (colony stimulating factor 3)
- CX3CR1 (C-X3-C motif chemokine receptor 1)
- ESR2 (estrogen receptor 2)
- IL2 (interleukin 2)
- IL18 (interleukin 18)
- LTA (lymphotoxin alpha)
- MIF (macrophage migration inhibitory factor)
- MPO (myeloperoxidase)
- NGFR (nerve growth factor receptor)
- PTGER4 (prostaglandin E receptor 4)
- CX3CL1 (C-X3-C motif chemokine ligand 1)
- SOD1 (superoxide dismutase 1)
- SOD2 (superoxide dismutase 2)
- ITGA6 (integrin subunit alpha 6)
- ITGB4 (integrin subunit beta 4)

Score below 0.1, mostly text-mined (120):
MT-CO2, IL6, MTCO2P12, TLR4, CTH, IL10, SLC2A1, VEGFA, TRPV1, SQSTM1, ACHE, AIF1, ALOX5, AMBP, CAMP, CASP8, CDKN2A, CNR2, CREB1, EMP1, ERBB2, F2RL1, CBLIF, CXCL1, NRG1,
HPX, IFIT3, IFNG, IL15, IL17A, IMPA1, CXCL10, IREB2, ITIH4, MBL2, CXCL9, MUC1, MUC2, MUC5AC, NAGLU, NAIP, SERPINE1, SERPINB2, PAWR, PIK3CA, PIK3CB, PIK3CD, PIK3CG, POU5F1, PRKAA1,
PRKAA2, PRKAB1, HTRA1, PRTN3, PTX3, RELB, RRM2, S100A9, SCN7A, CCL2, CXCL12, SLC8A1, SLC22A3, SYT1, TAC1, TAT, TLR5, TNFRSF1A, TP53, UPK2, VIP, ARHGEF5, TRPA1, F2RL3, PRDX6,
ISG15, PIEZO1, CDK2AP2, FST, IGF2BP1, OGA, SUB1, STIP1, RPP14, RASSF1, KDM6B, SUMF2, SYF2, LAMTOR2, CD274, NOP53, MBL3P, MZB1, TLR7, NBAS, SF3B6, TLR9, TRPV4, GORASP1, WNK1,
HM13, IL33, SFXN1, REG3G, UPRT, SLC32A1, IMMP1L, CENPV, PWAR4, MIR141, MIR19A, POU5F1P3, POU5F1P4, MIR92B, AFA1, AD11, OCLN, H3P7, H3P8, H3P10

UMLS: C0010692
